Gene set: positive regulation of phosphorylation (GO:0042327)
Species: Saccharomyces cerevisiae
Database: YeastEnrichr library GO Biological Process 2018
Set type: genes annotated to a Gene Ontology biological process

Genes (9):
ASC1, ATG11, DPB11, MOB2, PGK1, STE5, TYE7, VAC14, VAC7
